Gene list: Intellectual disability-macrocephaly-hypotonia-behavioral abnormalities syndrome ORPHA:457279
Species: Homo sapiens
Database: Enrichr library Orphanet Augmented 2021
Set type: genes associated with a disease
Resource: http://www.orphadata.org/

Genes (101):
AAAS, ANKRD52, ATAD3A, BAG6, BOP1, CCAR2, CCHCR1, CCT7, CEP131, CIZ1, CPSF1, DCTN1, EDC4, EEF2, EHMT2, EIF5A, ELAC2, ERAL1, ERCC2, ERI3, FARSA, GANAB, GFER, GIT1, GPS1,
GTF2F1, GTF2H4, GTF3C5, HGH1, IRF2BP1, KHSRP, KLC2, KLHDC3, LMNB2, LONP1, LRRC20, MAZ, MEN1, MRPS2, MYBBP1A, NCAPD2, NCKIPSD, NCLN, NELFB, NMT1, NOC2L, NONO, PAQR4, PES1, POLDIP2,
POLRMT, PPP2R1A, PPP2R5D, PPP5C, PRCC, PRKCSH, PRPF19, PRRC2A, PSMD3, PTGES2, RANGAP1, RECQL4, RNF26, RNF40, RPAP1, SAE1, SARS2, SCYL1, SF3B2, SGTA, SLC25A22, SMARCB1, SMARCD1, SMG5, SMPD4,
SMYD5, SNRPA, SPINDOC, SRRT, SSRP1, STIP1, TAB1, TAF6, THAP4, THOP1, TMEM201, TRAF7, TRIM28, TTLL12, TUBB, TUBG1, TUFM, U2AF2, UBA1, UBQLN4, USP5, VARS1, WDR5, ZMYM3, ZMYND19,
ZNF282
